# membrane

Organism: Drosophila melanogaster
Source: FlyBase phenotype annotations (phenotypic class, or the anatomical structure affected)

Genes whose perturbation gives this phenotype (1):
- dop (drop out): dop<10> (embryonic stage 5) PMID:24803657; dop<7> (embryonic stage 5) PMID:24803657; dop<1> (embryonic stage 5) PMID:24803657; 1 more
